Organism: Homo sapiens
Source: Harmonizome dataset Reactome Pathways 2014
Set type: pathway

Genes (27):
- AQP8 (aquaporin 8)
- ATOX1 (antioxidant 1 copper chaperone)
- ATP7A (ATPase copper transporting alpha)
- CAT (catalase)
- CCS (copper chaperone for superoxide dismutase)
- CYCS (cytochrome c, somatic)
- ERO1A (endoplasmic reticulum oxidoreductase 1 alpha)
- GPX1 (glutathione peroxidase 1)
- GPX2 (glutathione peroxidase 2)
- GPX3 (glutathione peroxidase 3)
- GPX7 (glutathione peroxidase 7)
- GPX8 (glutathione peroxidase 8 (putative))
- GSR (glutathione-disulfide reductase)
- GSTP1 (glutathione S-transferase pi 1)
- P4HB (prolyl 4-hydroxylase subunit beta)
- PRDX1 (peroxiredoxin 1)
- PRDX2 (peroxiredoxin 2)
- PRDX3 (peroxiredoxin 3)
- PRDX5 (peroxiredoxin 5)
- PRDX6 (peroxiredoxin 6)
- SOD1 (superoxide dismutase 1)
- SOD2 (superoxide dismutase 2)
- SOD3 (superoxide dismutase 3)
- TXN (thioredoxin)
- TXN2 (thioredoxin 2)
- TXNRD1 (thioredoxin reductase 1)
- TXNRD2 (thioredoxin reductase 2)

Gene set: Detoxification of Reactive Oxygen Species
Link: http://www.reactome.org/PathwayBrowser/#/R-HSA-3299685
